Blood-erythrocyte
Homo sapiens, Enrichr library Tabula Sapiens

Set type: marker genes of a cell type
Resource: https://tabula-sapiens-portal.ds.czbiohub.org/

Genes (100):
ADIPOR1, AHSP, ALAS2, ANP32B, ATP5F1E, B2M, BAG1, BCL2L1, BLVRB, BNIP3L, BPGM, BSG, C9orf78, CA1, CCNDBP1, CCNI, CHPT1, DCAF12, DMTN, EIF1, EIF1B, ELOB, EPB41, FBXO7, FECH,
FIS1, FKBP8, FTH1, FTL, GABARAPL2, GLRX5, GMPR, GPX1, GSPT1, GUK1, GYPC, H1-2, HAGH, HBA1, HBA2, HBB, HBD, HBQ1, ISCU, KRT1, MAP1LC3B, MAP2K3, MARCHF8, MIMS2, MKRN1,
MT-ATP6, MT-CO1, MT-CO2, MT-CO3, MT-CYB, MT-ND1, MT-ND2, MT-ND4, MXI1, MYL6, NCOA4, NFIX, OAZ1, PDZK1IP1, PIP4K2A, PRDX2, PRDX5, R3HDM4, RAD23A, RBM38, RIOK3, RNF10, RPL21, RPL41, S100A8,
S100A9, SEC62, SELENBP1, SERF2, SIAH2, SKP1, SLC25A37, SLC25A39, SMIM1, SNCA, STMP1, STRADB, TALDO1, TENT5C, TERF2IP, TMSB4X, TPT1, TRIM58, UBA52, UBB, UBE2H, WNK1, YBX1, YBX3, YPEL3
